Conventional dendritic cell 1(cDC1), Kidney
Mus musculus, CellMarker 2.0

Papers: Kidney dendritic cells: fundamental biology and functional roles in health and disease. Nature reviews. Nephrology 2020 (PMID 32372062)
Tissue: Kidney
Condition: normal

Marker genes (7):
- Clec9a (C-type lectin domain family 9, member a): review (PMID 32372062)
- Itgae (integrin alpha E, epithelial-associated): reported as CD103; review (PMID 32372062)
- Xcr1 (chemokine (C motif) receptor 1): review (PMID 32372062)
- Itgax (integrin alpha X): review (PMID 32372062)
- Irf8 (interferon regulatory factor 8): review (PMID 32372062)
- MHC class II: review (PMID 32372062)
- Dpp4 (dipeptidylpeptidase 4): review (PMID 32372062)
